Organism: Homo sapiens
Source: Harmonizome dataset Pathway Commons Protein-Protein Interactions
Set type: interacting protein
Association: protein-protein associations from low-throughput or high-throughput protein-protein interaction data
Measurement: association by data aggregation

Genes (13):
- BARD1 (BRCA1 associated RING domain 1)
- CUL5 (cullin 5)
- DCUN1D1 (defective in cullin neddylation 1 domain containing 1)
- ELOA (elongin A)
- ELOB (elongin B)
- ELOC (elongin C)
- MYO9B (myosin IXB)
- RBPMS (RNA binding protein, mRNA processing factor)
- RBX1 (ring-box 1)
- SOCS1 (suppressor of cytokine signaling 1)
- UBC (ubiquitin C)
- VHL (von Hippel-Lindau tumor suppressor)
- WSB1 (WD repeat and SOCS box containing 1)

Gene list: LRRC41
leucine rich repeat containing 41.  (NCBI Entrez Gene Database, 10489)
Link: http://www.ncbi.nlm.nih.gov/gene/10489
